# ZMAT4 (zinc finger matrin-type 4)

Organism: Homo sapiens
Source: ChEA3 tissue library, osteoblast
Content: genes co-expressed with the factor in samples of this tissue

Co-expressed genes (300):
APOA1 ADAM12 SCARA3 LDB2 HTR1F GDF10 LRRTM1 PCDHGC3 CYP3A4 FGFRL1 LGR4 PCDHGC5 ELFN1 HNRNPA1P33 FHOD1 NECTIN1 ABHD2 KRTAP1-1 KCNK2 ADAMTSL1 NPY4R2 TMT1B CTC-340A15.1 STIM2 RTL6
ABHD5 AC023449.2 EYA2 SYNJ2 GLI1 RPS6P2 SMAD1 GALNT9 HMGB1P30 WNT7B HAS2 LTC4S PIK3CB AL022345.11 NAMPTP2 RP5-1028K7.3 SYNDIG1 RP11-382A18.3 TEX36 KRT18P23 GREM2 DOP1B KRT13 OR2J3 FAM78B
SCFD2 PMCH AL590763.16 SLFN11 RP3-477M7.6 CHST1 DLEU7 PXK IMPDH1P6 COX7BP2 GPHN FOXJ2 IGBP1P3 ANGPT2 QSER1 NUDT10 RAB7B POFUT1 YTHDF2 TXNP5 RP11-474O21.2 ZNF473 TGFBI PTGES3P3 OCSTAMP
RPL23AP15 SYT15 C21orf91 ADAM7 POGK RP11-254G11.1 MCM6 THAP12 CCN4 PCDHGA9 YARS1 MED1 TUBB3 TBC1D3D MTND2P30 C21orf140 AC112497.1 IRX5 ZNF488 AF224669.3 NCAM2 AC114812.10 UBR7 CTCF CPA2
NHSL2 ADAMTS8 KRTAP2-1 POP1 SOX9 RP11-119H12.3 RP11-526I8.2 TLR5 RP11-216L13.21 VMO1 COL6A3 RP11-290L7.3 NIFKP7 CTD-3074O7.7 RP13-278H16.2 MTATP6P29 GUSBP8 DIRAS1 ZNF833P TULP3P1 OFD1P6Y BDKRB1 FGFR2 RP11-214K3.25 ACAA2
CCNJP1 IFNA2 CYP3A7 LL0XNC01-240C2.1 GRID1 RP11-722G7.1 SNRPCP16 CARMIL2 AF131216.1 MAGEE1 CTA-246H3.8 RP11-59H1.1 TRAV30 TUBAL3 RP11-6F2.3 SLC22A16 CCDC42 GANAB FMO8P IFNWP5 KNOP1P1 ELAC1 OLFML3 LRTM3 NETO2
RCC2P1 BEND5 FHAD1 HTR7 CEP41 RP11-142C4.4 AC113404.1 ITGA10 SPCS2P3 PDGFC ZIC2 STMN3 API5 RP11-331F4.1 PRDM4 MICAL2 NCBP1 NHSL3 CTD-3244O18.5 SYT6 CBX1P3 NUDT11 LRFN1 RP11-686D22.6 FARSB
RPS23P5 RP11-432M24.4 CDK5RAP2 ALG6 DIRAS3 KRT19 CNGA3 SLC1A5 PRKD3 HNRNPA1P58 BCRP5 FGFBP1 DCLK1 TENM3 BAALC KAT14 RP11-280K24.6 CD200 ALKBH2 SLC25A15 RP3-399J4.1 SP7 GDF5 TMEM233 RP11-712L6.8
RPL23AP90 TCF7 DPRXP6 POLR3B PRMT6 ABC7-42404400C24.1 KPNA3 CDK15 IMMTP1 KY TBXAS1 RPL7P31 RP11-401L13.4 TRBV26OR9-2 GLIPR1 SUSD4 ADNP MTND1P15 IGLVIVOR22-2 GLYAT RP11-267M23.7 RP11-420K14.1 RP11-51L5.7 RPS7P9 LRRN1
CEP57L1P1 RP11-255A11.4 RP11-407P15.2 HHIPL2 RP3-468K18.6 SH2D4A USP13 ZNF285 GSTA2 PPP1R8 MTND1P23 SLC25A1P5 AADAT AP4B1 RP3-406A7.5 LRFN5 PCNPP4 NRAS PCDHGC4 HIRA AC006960.5 FBXO16 BCAP31P2 CALCP KNOP1P3
RP11-443C10.3 RP11-670N15.2 RP5-925F19.1 TRAJ60 ZKSCAN7P1 CTC-788C1.2 RP11-540B6.3 ICMT PLEK DHX36 CILK1 QSOX2 LRRC4 DPY19L1 SHISA2 EIF4G2 MRPS36P5 SPOCK3 CS RP4-738P11.4 NAA50 SH3BP4 RP11-434H6.2 DNAH10OS BACE1
SOX11 ZNF723 ZNF146 RP11-227G15.6 IL17RD ECEL1P3 BAIAP2 CSMD2 FBXO45 TPM4 IFNWP19 FRMPD3 RP11-15E1.4 DDX18 RP11-690C23.3 TOPORSLP GSTA6P OR3A1 RP11-864J10.2 PIGW Z69890.1 CCNB3 AGPAT5 SEPTIN9 RP1-182O16.2
